Organism: Homo sapiens
Source: Human Protein Atlas

Genes (130):
AARS1, AARS2, AARSD1, ABTB1, AIMP1, AIMP2, CARS1, CARS2, DARS1, DARS2, DENR, DHX29, EARS2, EEF1A1, EEF1A2, EEF1B2, EEF1D, EEF1E1, EEF1G, EEF2, EEFSEC, EFL1, EIF1, EIF1AX, EIF1AY,
EIF1B, EIF2A, EIF2B1, EIF2B2, EIF2B3, EIF2B4, EIF2B5, EIF2D, EIF2S1, EIF2S2, EIF2S3, EIF2S3B, EIF3A, EIF3B, EIF3C, EIF3CL, EIF3D, EIF3E, EIF3F, EIF3G, EIF3H, EIF3I, EIF3J, EIF3K, EIF3L,
EIF3M, EIF4A1, EIF4A2, EIF4B, EIF4E, EIF4E1B, EIF4E2, EIF4E3, EIF4G1, EIF4G2, EIF4G3, EIF4H, EIF5, EIF5A, EIF5A2, EIF5AL1, EIF5B, EIF6, EPRS1, ETF1, FARS2, FARSA, FARSB, GARS1, GATB,
GATC, GEMIN5, GFM1, GFM2, GSPT1, GSPT2, GUF1, HARS1, HARS2, HBS1L, IARS1, IARS2, KARS1, LARP1, LARP4, LARS1, LARS2, MARS1, MARS2, MCTS1, MRPL58, MRRF, MTFMT, MTIF2, MTIF3,
MTRF1, MTRF1L, MTRFR, NARS1, NARS2, PARS2, PDF, PSTK, PTGES3L-AARSD1, QARS1, QRSL1, RARS1, RARS2, RMND1, SARS1, SARS2, SECISBP2, SEPSECS, TARS1, TARS2, TARS3, TRNAU1AP, TSFM, TUFM, VARS1,
VARS2, WARS1, WARS2, YARS1, YARS2

Gene class: Protein biosynthesis
